Set: placenta accreta
Species: Homo sapiens
Database: Harmonizome dataset DISEASES Text-mining Gene-Disease Association Evidence Scores
Description: A placenta disease that is characterized by an abnormally deep attachment of the placenta, through the endometrium and into the myometrium. (Human Disease Ontology, DOID_4744)
Set type: disease
Association: gene-disease associations from automated text-mining of biomedical literature
Measurement: association by text-mining

Genes (51):
- OR2T33 (olfactory receptor family 2 subfamily T member 33)
- INSL4 (insulin like 4)
- SCARA5 (scavenger receptor class A member 5)
- OR10T2 (olfactory receptor family 10 subfamily T member 2)
- RXFP1 (relaxin family peptide receptor 1)
- CSH1 (chorionic somatomammotropin hormone 1)
- CSH2 (chorionic somatomammotropin hormone 2)
- MTX1 (metaxin 1)
- CEACAM1 (CEA cell adhesion molecule 1)
- AFP (alpha fetoprotein)
- PEX10 (peroxisomal biogenesis factor 10)
- CRHR1 (corticotropin releasing hormone receptor 1)
- RERE (arginine-glutamic acid dipeptide repeats)
- PAPPA (pappalysin 1)
- LY75 (lymphocyte antigen 75)
- HLA-G (major histocompatibility complex, class I, G)
- PSG9 (pregnancy specific beta-1-glycoprotein 9)
- MAD2L2 (mitotic arrest deficient 2 like 2)
- ANGPT2 (angiopoietin 2)
- EFNA1 (ephrin A1)
- SERPINH1 (serpin family H member 1)
- GLS2 (glutaminase 2)
- OR10R2 (olfactory receptor family 10 subfamily R member 2)
- SERPINB2 (serpin family B member 2)
- F7 (coagulation factor VII)
- TIE1 (tyrosine kinase with immunoglobulin like and EGF like domains 1)
- EPHB4 (EPH receptor B4)
- EFNB2 (ephrin B2)
- SERPINE1 (serpin family E member 1)
- OR10K2 (olfactory receptor family 10 subfamily K member 2)
- CD209 (CD209 molecule)
- MTM1 (myotubularin 1)
- BGN (biglycan)
- HLA-E (major histocompatibility complex, class I, E)
- EPHA2 (EPH receptor A2)
- MCAM (melanoma cell adhesion molecule)
- CRH (corticotropin releasing hormone)
- LIG3 (DNA ligase 3)
- NR0B1 (nuclear receptor subfamily 0 group B member 1)
- HPSE (heparanase)
- DCN (decorin)
- TIMP1 (TIMP metallopeptidase inhibitor 1)
- ANGPT1 (angiopoietin 1)
- MMP9 (matrix metallopeptidase 9)
- CD83 (CD83 molecule)
- NCAM1 (neural cell adhesion molecule 1)
- NOS3 (nitric oxide synthase 3)
- EGFR (epidermal growth factor receptor)
- PRRC2A (proline rich coiled-coil 2A)
- ADM (adrenomedullin)
- MMP7 (matrix metallopeptidase 7)
